GO0072012 glomerulus vasculature development
Homo sapiens, miEAA, miRWalk GO mature

microRNAs (8):
hsa-let-7b-5p hsa-miR-126-3p hsa-miR-199b-5p hsa-miR-222-3p hsa-miR-23a-3p hsa-miR-296-3p hsa-miR-524-5p hsa-miR-92a-3p
